Transcription factor: EGR3 (early growth response 3)
Species: Homo sapiens
Database: ChEA3 tissue library, urinary
Content: genes co-expressed with the factor in samples of this tissue

Co-expressed genes (300):
REPS2, ZFHX3, STUM, FOXB2, HOXC12, CXXC4, GSG1L, DISP2, NOVA2, NKX2-3, SP8, FEZF2, MUM1, HS3ST4, OAZ2, HMGB3, FOXF2, CLPS, CPA1, PNLIP, CTRB2, ZIC5, CTRB1, CELA3A, CPA2,
RP5-1108M17.5, OBSCN, RP11-98J23.1, ELOA3P, RP11-356I18.1, GP2, AMY2A, IKBKB, SYCN, AP3B2, DNM1P47, SLC38A9, CPB1, KATNIP, PKD1, KDM4B, CHD3, LMBR1L, EFCAB12, DNAAF9, AOPEP, EML2, C16orf54, JMJD7-PLA2G4B, ZNF609,
NXPE2P1, MCF2L, PGAP1, CD6, SAMD13, HDAC4, GTF2IRD2B, CICP14, CACNA1G, POU3F2, PKD1P1, DOCK6, OSBPL10, TSNARE1, SPTBN5, CDK13, PRMT7, FBXL17, GOLGA2P9, TRAPPC12, CTD-2369P2.10, ZFPM2, MTCL2, ZNF354B, COL5A3,
HERC1, FBXO9, PTCH2, GUSBP9, CREBBP, PHF21A, ATP5PD, ST8SIA1, RP11-1212A22.1, DNAH1, ZNF276, MLLT6, TRPS1, RP11-216M21.1, SMG1P4, HLA-V, RAB37, ARGFXP1, ANKRD30BL, PLCB1, SZT2, TANC1, ZMAT5, PLA2G10, ZSWIM1,
ATP7B, VN1R33P, PAN3, NOX5, RREB1, SNED1, GEMIN8P3, CELA3B, TBC1D3B, EHMT1, PLEKHG6, KRT19P2, MVB12B, H6PD, CROCC, EGR2, FES, MICA, RERE, CELA2B, ZZEF1, ITPKB, BMP8B, MAPK9, FBXO46,
H4C16, RP11-434H6.2, SDHAP2, RP11-452D2.2, SHANK3, ABHD17AP9, ARID1B, GPR137C, PHLDB3, HS3ST2, HDAC7, RP11-958N24.1, KRTAP10-7, CACNA1C, ZNF469, RP11-1021N1.1, STARD9, ZNF500, SGSM2, ICA1L, MIDEAS, EXOC6B, NRSN1, TRBJ2-2, PLA2G1B,
ASAH2B, NOBOX, CTB-159G17.4, TNRC6B, HYDIN2, ZNF638, MICOS10-NBL1, ECM1P1, TEP1, BSNDP1, MAML3, SLC30A4, ZNF485, DACT3, ATG16L2, RP11-135M8__A.1, SSPOP, COL16A1, S1PR3, TRERF1, MAU2, SAPCD2P1, NISCH, FAM13B, SH3GL1P1,
DOCK1, KIF26B, EPPK1, RGL2, NBEAL2, KIAA0586, SMG6, ZNF236, HM190170.1, ZNF624, LDLRAD4, ARVCF, PPP1R13B, RP11-359P18.5, TCIRG1, ZNF333, RP11-89C3.2, EMILIN1, VPS13D, ZNF471, NOD1, POM121L6P, YAF2, DIP2C-AS1, SLC22A25,
RABEP2, FOSL2, SPIDR, CASZ1, SRCIN1, MARK4, RP11-848G14.5, MARCKSL1P2, MYO1G, ANKRD13D, CARNS1, AC005086.3, SLC35E2A, COL27A1, PHLPP1, UBA7, KMT2D, RP11-974F13.5, PCGF3, SCART1, KLC1, PNLIPRP2, MAPK8IP3, KDM4C, SRGAP3,
PACS2, WDR37, RP11-313P13.4, EFCAB3, RP11-62L10.1, SIN3B, NFAT5, EP400, AIFM3, ERVW-1, FAM193A, LARGE1, CCDC9, ARHGAP23P1, MYO15B, THSD4, ARHGEF17, DUSP2, JUNB, CCDC57, PLEKHM1P1, INSYN2A, UNC13C, RARRES2P10, NDRG3,
PRCD, AKR1E2, POU3F3, MAFK, LMF1, KDM2A, KMT2C, SSH1, IQSEC1, GSTO2, NLRP1, ZNF862, SLC1A6, PRKY, SMAD7, DUX4L33, NOTCH3, TUBGCP6, KRTAP10-13P, MEIS2, FCHO2, H4C11, COL5A1, AC024560.3, ETV3,
CSTPP1, HHIPL1, ATOH8, MED15, DIS3L2, MROH1, RAB11FIP1P1, SMG1P1, MCF2L2, RSRP1, RP11-49K24.9, TRAPPC9, NAIP, U82695.9, H4C5, GS1-124K5.2, CHD2, PTPN20, NUTM2G, PEAK1, GPR17, WDR20, RP11-666A1.7, ADGRA2, NPAP1
